microRNA set: ATPase-coupled transmembrane transporter activity (GO:0042626)
Species: Homo sapiens
Database: miEAA, GO Annotations indirect mature

microRNAs (549):
hsa-miR-6758-5p, hsa-miR-4695-5p, hsa-miR-320b, hsa-miR-4438, hsa-miR-6769b-3p, hsa-miR-185-3p, hsa-miR-3622b-3p, hsa-miR-3924, hsa-miR-330-5p, hsa-miR-3150a-3p, hsa-miR-6785-5p, hsa-miR-195-5p, hsa-miR-7160-5p, hsa-miR-26b-5p, hsa-let-7b-3p, hsa-miR-1323, hsa-miR-6749-3p, hsa-miR-4741, hsa-miR-4435, hsa-miR-570-5p, hsa-miR-4498, hsa-miR-512-3p, hsa-miR-6764-3p, hsa-miR-6780a-5p, hsa-miR-96-5p,
hsa-miR-761, hsa-miR-5692c, hsa-miR-19b-1-5p, hsa-miR-1-3p, hsa-miR-5192, hsa-miR-21-5p, hsa-miR-5187-3p, hsa-miR-3689b-3p, hsa-miR-4649-3p, hsa-miR-300, hsa-miR-6780a-3p, hsa-miR-6866-5p, hsa-miR-5589-3p, hsa-miR-548ag, hsa-miR-3158-5p, hsa-miR-8064, hsa-miR-409-5p, hsa-miR-345-5p, hsa-miR-509-3-5p, hsa-miR-3978, hsa-miR-519d-3p, hsa-miR-1273h-3p, hsa-miR-6846-5p, hsa-miR-181a-5p, hsa-miR-5089-5p,
hsa-miR-1208, hsa-miR-6769b-5p, hsa-miR-372-3p, hsa-miR-524-5p, hsa-miR-876-5p, hsa-miR-613, hsa-miR-101-3p, hsa-miR-8485, hsa-miR-302a-3p, hsa-miR-5698, hsa-miR-660-5p, hsa-miR-30c-2-3p, hsa-miR-4701-5p, hsa-miR-186-5p, hsa-miR-1910-3p, hsa-miR-6825-5p, hsa-miR-588, hsa-miR-30c-1-3p, hsa-miR-5703, hsa-miR-541-3p, hsa-miR-585-5p, hsa-miR-491-5p, hsa-miR-7112-5p, hsa-miR-4705, hsa-miR-6833-3p,
hsa-miR-106a-5p, hsa-miR-3157-5p, hsa-miR-6506-5p, hsa-miR-6080, hsa-miR-4783-5p, hsa-miR-125b-5p, hsa-miR-1825, hsa-miR-6832-3p, hsa-miR-4531, hsa-miR-9-3p, hsa-miR-4675, hsa-miR-3169, hsa-miR-330-3p, hsa-miR-610, hsa-miR-4693-3p, hsa-miR-302c-3p, hsa-miR-4644, hsa-miR-5003-3p, hsa-miR-4659b-5p, hsa-miR-98-5p, hsa-miR-8082, hsa-miR-5094, hsa-miR-6805-5p, hsa-miR-181b-2-3p, hsa-miR-6824-3p,
hsa-miR-7151-3p, hsa-miR-15b-5p, hsa-miR-199a-5p, hsa-miR-6727-3p, hsa-miR-454-3p, hsa-miR-500b-3p, hsa-miR-216b-5p, hsa-miR-1226-5p, hsa-miR-1291, hsa-miR-505-5p, hsa-miR-7703, hsa-miR-5195-3p, hsa-miR-4492, hsa-miR-301a-3p, hsa-miR-4267, hsa-miR-7110-3p, hsa-miR-302b-3p, hsa-miR-15b-3p, hsa-miR-1470, hsa-miR-7-1-3p, hsa-miR-1304-5p, hsa-miR-6124, hsa-miR-5590-5p, hsa-miR-3180-5p, hsa-miR-142-3p,
hsa-miR-4723-5p, hsa-miR-381-3p, hsa-miR-31-5p, hsa-miR-181b-3p, hsa-miR-134-5p, hsa-miR-2467-3p, hsa-miR-362-3p, hsa-miR-3690, hsa-miR-888-5p, hsa-miR-33b-5p, hsa-miR-92a-3p, hsa-miR-1914-5p, hsa-miR-4793-3p, hsa-miR-145-5p, hsa-miR-192-3p, hsa-miR-9-5p, hsa-miR-935, hsa-miR-92a-2-5p, hsa-miR-150-5p, hsa-miR-6731-5p, hsa-miR-26a-5p, hsa-miR-519c-3p, hsa-miR-16-2-3p, hsa-miR-520g-3p, hsa-miR-6504-3p,
hsa-miR-25-5p, hsa-miR-6791-3p, hsa-miR-3167, hsa-miR-5692b, hsa-miR-890, hsa-miR-587, hsa-miR-215-3p, hsa-miR-485-5p, hsa-miR-1199-3p, hsa-miR-105-5p, hsa-miR-940, hsa-miR-4710, hsa-miR-6721-5p, hsa-miR-497-3p, hsa-miR-329-3p, hsa-miR-4257, hsa-miR-98-3p, hsa-miR-1226-3p, hsa-miR-128-3p, hsa-miR-6779-5p, hsa-miR-212-3p, hsa-miR-4640-5p, hsa-miR-615-3p, hsa-miR-33a-3p, hsa-miR-4525,
hsa-miR-6799-5p, hsa-miR-27b-3p, hsa-miR-4690-3p, hsa-miR-548ar-3p, hsa-miR-6756-3p, hsa-miR-6511a-5p, hsa-miR-384, hsa-miR-1207-5p, hsa-miR-4717-3p, hsa-miR-5088-3p, hsa-miR-424-5p, hsa-miR-5586-5p, hsa-miR-504-3p, hsa-miR-1257, hsa-miR-494-3p, hsa-miR-7855-5p, hsa-miR-3074-5p, hsa-miR-520c-3p, hsa-miR-4263, hsa-miR-766-3p, hsa-miR-4290, hsa-miR-195-3p, hsa-miR-4295, hsa-miR-4784, hsa-miR-1229-3p,
hsa-miR-3652, hsa-miR-214-3p, hsa-miR-6892-3p, hsa-miR-6848-5p, hsa-miR-335-5p, hsa-miR-4429, hsa-miR-144-3p, hsa-miR-618, hsa-miR-7-5p, hsa-miR-548az-3p, hsa-miR-130a-3p, hsa-miR-186-3p, hsa-miR-6086, hsa-miR-4759, hsa-miR-24-3p, hsa-miR-484, hsa-miR-642a-3p, hsa-miR-4726-5p, hsa-miR-6856-5p, hsa-miR-218-1-3p, hsa-let-7f-1-3p, hsa-miR-20b-5p, hsa-miR-6834-5p, hsa-miR-497-5p, hsa-miR-4685-3p,
hsa-miR-122-5p, hsa-miR-6738-5p, hsa-miR-6773-3p, hsa-miR-3680-3p, hsa-miR-4291, hsa-miR-4763-3p, hsa-miR-6808-5p, hsa-miR-605-5p, hsa-miR-1976, hsa-miR-4472, hsa-miR-3671, hsa-miR-1279, hsa-miR-4714-3p, hsa-miR-3123, hsa-miR-4676-5p, hsa-miR-377-5p, hsa-miR-513b-5p, hsa-miR-4420, hsa-miR-889-3p, hsa-miR-487a-3p, hsa-miR-3184-5p, hsa-miR-17-3p, hsa-miR-4719, hsa-miR-188-5p, hsa-miR-6514-5p,
hsa-miR-1914-3p, hsa-miR-499b-5p, hsa-miR-3175, hsa-miR-873-5p, hsa-miR-1827, hsa-miR-222-3p, hsa-miR-10b-5p, hsa-miR-5571-3p, hsa-miR-26b-3p, hsa-miR-6814-5p, hsa-miR-6510-5p, hsa-miR-548a-3p, hsa-miR-5006-3p, hsa-miR-4739, hsa-miR-520a-3p, hsa-miR-23a-3p, hsa-miR-4768-5p, hsa-miR-4758-3p, hsa-miR-6771-3p, hsa-miR-3117-3p, hsa-miR-4653-3p, hsa-miR-5010-5p, hsa-miR-4328, hsa-miR-6838-5p, hsa-miR-518c-5p,
hsa-miR-130b-3p, hsa-miR-301b-3p, hsa-miR-7975, hsa-miR-6820-5p, hsa-miR-7853-5p, hsa-miR-557, hsa-miR-4481, hsa-miR-4311, hsa-miR-4534, hsa-miR-6778-3p, hsa-miR-7111-5p, hsa-miR-6516-5p, hsa-miR-3622a-3p, hsa-miR-369-3p, hsa-miR-4456, hsa-miR-6829-5p, hsa-miR-1250-3p, hsa-miR-509-5p, hsa-miR-4430, hsa-miR-16-5p, hsa-miR-4731-5p, hsa-miR-4495, hsa-miR-495-3p, hsa-miR-5001-5p, hsa-miR-5589-5p,
hsa-miR-27a-3p, hsa-miR-4276, hsa-miR-129-5p, hsa-miR-153-3p, hsa-miR-100-3p, hsa-miR-374a-5p, hsa-miR-197-3p, hsa-miR-302e, hsa-miR-4772-3p, hsa-miR-4511, hsa-miR-654-5p, hsa-miR-548f-3p, hsa-miR-6809-3p, hsa-miR-130b-5p, hsa-miR-6870-5p, hsa-miR-922, hsa-miR-8085, hsa-miR-19b-2-5p, hsa-miR-6720-5p, hsa-miR-623, hsa-miR-5582-3p, hsa-miR-6512-3p, hsa-miR-34b-3p, hsa-miR-520d-5p, hsa-miR-619-5p,
hsa-miR-1912-3p, hsa-miR-17-5p, hsa-miR-6890-3p, hsa-miR-6817-3p, hsa-miR-4516, hsa-miR-8083, hsa-miR-4480, hsa-miR-4482-5p, hsa-miR-6734-5p, hsa-miR-7158-3p, hsa-miR-3941, hsa-miR-3679-3p, hsa-miR-30b-3p, hsa-miR-548e-3p, hsa-miR-199b-5p, hsa-miR-33a-5p, hsa-miR-508-5p, hsa-miR-650, hsa-miR-23b-3p, hsa-miR-3166, hsa-miR-33b-3p, hsa-miR-5194, hsa-miR-361-3p, hsa-miR-5685, hsa-miR-4418,
hsa-miR-625-5p, hsa-miR-576-5p, hsa-miR-4665-5p, hsa-miR-6734-3p, hsa-miR-1295b-5p, hsa-miR-374b-5p, hsa-miR-520h, hsa-miR-4745-5p, hsa-miR-155-5p, hsa-miR-3619-5p, hsa-miR-6089, hsa-miR-4638-5p, hsa-miR-4762-5p, hsa-miR-1304-3p, hsa-miR-642b-5p, hsa-miR-6878-5p, hsa-miR-1281, hsa-miR-4428, hsa-miR-448, hsa-miR-548o-3p, hsa-miR-939-5p, hsa-miR-411-5p, hsa-miR-3127-3p, hsa-miR-6785-3p, hsa-miR-665,
hsa-miR-181a-2-3p, hsa-miR-132-3p, hsa-miR-6829-3p, hsa-miR-302d-3p, hsa-miR-4755-5p, hsa-miR-148b-3p, hsa-miR-320c, hsa-miR-4299, hsa-miR-3689c, hsa-miR-4447, hsa-miR-92b-3p, hsa-miR-7111-3p, hsa-miR-522-5p, hsa-miR-6884-5p, hsa-miR-183-5p, hsa-miR-767-5p, hsa-miR-4254, hsa-miR-4284, hsa-miR-19a-3p, hsa-miR-6893-5p, hsa-miR-4496, hsa-miR-4699-3p, hsa-miR-10a-5p, hsa-miR-6508-3p, hsa-miR-1249-3p,
hsa-miR-324-5p, hsa-miR-433-3p, hsa-miR-507, hsa-miR-3148, hsa-miR-634, hsa-miR-6126, hsa-miR-7106-5p, hsa-miR-491-3p, hsa-miR-6788-5p, hsa-miR-1292-3p, hsa-miR-6836-5p, hsa-miR-4530, hsa-miR-204-5p, hsa-miR-192-5p, hsa-miR-320e, hsa-miR-1224-3p, hsa-miR-1343-5p, hsa-miR-6741-3p, hsa-miR-346, hsa-miR-3187-3p, hsa-miR-4668-5p, hsa-miR-6132, hsa-miR-4327, hsa-miR-6730-3p, hsa-miR-326,
hsa-miR-6849-3p, hsa-miR-3192-5p, hsa-miR-514a-3p, hsa-miR-124-3p, hsa-miR-4656, hsa-miR-1587, hsa-miR-6840-3p, hsa-miR-423-5p, hsa-miR-141-5p, hsa-miR-526b-3p, hsa-miR-490-3p, hsa-miR-106b-5p, hsa-miR-3135b, hsa-miR-320a-3p, hsa-miR-4326, hsa-miR-4323, hsa-miR-762, hsa-miR-6879-3p, hsa-miR-4279, hsa-miR-498-5p, hsa-miR-3919, hsa-miR-455-3p, hsa-miR-4722-5p, hsa-miR-93-5p, hsa-let-7a-3p,
hsa-miR-6747-3p, hsa-miR-339-5p, hsa-miR-3612, hsa-miR-19b-3p, hsa-miR-765, hsa-miR-210-3p, hsa-miR-6883-5p, hsa-miR-548ai, hsa-miR-6769a-5p, hsa-miR-4753-3p, hsa-miR-5001-3p, hsa-miR-3929, hsa-miR-20a-5p, hsa-miR-1275, hsa-miR-3620-5p, hsa-miR-4671-3p, hsa-miR-320d, hsa-miR-873-3p, hsa-miR-7978, hsa-miR-6499-3p, hsa-miR-149-3p, hsa-miR-185-5p, hsa-miR-520b-3p, hsa-miR-1273h-5p, hsa-miR-3150b-3p,
hsa-miR-642b-3p, hsa-miR-3183, hsa-miR-4478, hsa-miR-3689a-3p, hsa-miR-6836-3p, hsa-miR-4537, hsa-miR-6081, hsa-miR-6787-3p, hsa-miR-4306, hsa-miR-3664-5p, hsa-miR-3666, hsa-miR-4771, hsa-miR-136-5p, hsa-miR-4434, hsa-miR-5088-5p, hsa-miR-580-5p, hsa-miR-223-3p, hsa-miR-148a-5p, hsa-miR-218-5p, hsa-miR-603, hsa-miR-4659a-5p, hsa-miR-125a-5p, hsa-miR-19a-5p, hsa-miR-3133, hsa-let-7b-5p,
hsa-miR-4635, hsa-miR-298, hsa-miR-509-3p, hsa-miR-548ba, hsa-miR-6165, hsa-miR-548s, hsa-miR-4724-5p, hsa-miR-224-5p, hsa-miR-3191-5p, hsa-miR-6873-3p, hsa-miR-4287, hsa-miR-4252, hsa-miR-4773, hsa-miR-15a-5p, hsa-miR-4768-3p, hsa-miR-211-5p, hsa-miR-5692a, hsa-miR-1307-3p, hsa-miR-520d-3p, hsa-miR-653-3p, hsa-miR-6887-3p, hsa-miR-450b-5p, hsa-miR-520e-3p, hsa-miR-5190, hsa-miR-627-3p,
hsa-miR-4308, hsa-miR-340-5p, hsa-miR-548q, hsa-miR-373-3p, hsa-miR-4728-5p, hsa-miR-1277-5p, hsa-miR-607, hsa-miR-514b-3p, hsa-miR-6823-5p, hsa-miR-328-3p, hsa-miR-4539, hsa-miR-4723-3p, hsa-miR-3163, hsa-miR-451a, hsa-miR-7-2-3p, hsa-miR-4722-3p, hsa-miR-6881-3p, hsa-miR-4776-3p, hsa-miR-3130-5p, hsa-miR-661, hsa-miR-7851-3p, hsa-miR-6864-5p, hsa-miR-6763-5p, hsa-miR-4666a-3p
